DNA content decreased during G0
Schizosaccharomyces pombe, PomBase single-locus phenotype annotations

A cell phenotype which the total amount of DNA in a cell is lower than normal when the cell is in G0 phase.

Identifier: FYPO:0007327
Synonyms: decreased DNA content during cell quiescence; decreased DNA level during G0; DNA content decreased during quiescence; DNA content reduced during G0
Parent terms: is a altered DNA level

Genes whose perturbation gives this phenotype (13):
- apl2 (AP-1 adaptor complex beta subunit Apl2): apl2-929 (unknown, Not assayed or wild type, Flow cytometry data) PMID:19366728
- cdc13 (G2/M B-type cyclin Cdc13): cdc13-563 (amino_acid_mutation, Not assayed or wild type, Flow cytometry data) PMID:19366728
- cdc2 (cyclin-dependent protein kinase Cdk1/Cdc2): cdc2-974 (amino_acid_mutation, Not assayed or wild type, Flow cytometry data) PMID:19366728
- hcs1 (3-hydroxy-3-methylglutaryl-CoA synthase): hcs1-143 (amino_acid_mutation, Not assayed or wild type, Flow cytometry data) PMID:19366728
- hrf1 (COPII-coated vesicle-associated protein Hrf1): hrf1-676 (amino_acid_mutation, Not assayed or wild type, Flow cytometry data) PMID:19366728
- mis16 (histone H4 chaperone, CENP-A recruiting complex CENP-A chaperone Mis16): mis16-33-splicing_site (unknown, Not assayed or wild type, Flow cytometry data) PMID:19366728
- mnn9 (mannan polymerase complex subunit Mnn9): mnn9-459 (unknown, Not assayed or wild type, Flow cytometry data) PMID:19366728
- ppr3 (PPR repeat-containing protein Ppr3): ppr3-506 (partial_amino_acid_deletion, Not assayed or wild type, Flow cytometry data) PMID:19366728
- pps1 (CDP-diacylglycerol-serine O-phosphatidyltransferase Pps1): pps1-160 (amino_acid_mutation, Not assayed or wild type, Flow cytometry data) PMID:19366728
- smi1 (beta-glucan synthase adaptor protein Smi1): smi1-284 (partial_amino_acid_deletion, Not assayed or wild type, Flow cytometry data) PMID:19366728
- ssp1 (calcium/calmodulin-dependent (CaMKK) protein kinase Ssp1): ssp1-412 (amino_acid_mutation, Not assayed or wild type, Flow cytometry data) PMID:19366728
- vps11 (HOPs complex subunit Pep5/Vps11): vps11-973 (partial_amino_acid_deletion, Not assayed or wild type, Flow cytometry data) PMID:19366728
- ypt1 (GTPase Ypt1): ypt1-371 (amino_acid_mutation, Not assayed or wild type, Flow cytometry data) PMID:19366728
